# absent digastric muscle

Organism: Mus musculus
Source: Mouse Genome Informatics, Mammalian Phenotype annotations of single-gene genotypes

absence of the small suprahyoid muscle located below the body of the mandible, and extending, in a curved form, from the mastoid notch to the symphysis menti; it consists of an anterior and a posterior belly, united by an intermediate rounded tendon attaching to the hyoid bone through a fibrous loop

Genes whose perturbation gives this phenotype (1):
- Morc2a (microrchidia 2A): Morc2a<em1(IMPC)Wtsi>/Morc2a<em1(IMPC)Wtsi>

Identifier: MP:0013816
Synonyms: absent digastricus muscle
Parent terms: is a abnormal digastric muscle morphology
